Organism: Homo sapiens
Source: LncTarD

Positively regulated targets (1):
- p120-catenin: Hepatocellular carcinoma, interact with protein;protein stability, cell invasion(+);cell migration(+); PMID 31874857

Regulator (lncRNA or gene): LINC02835 (long independently transcribed non-coding RNA 2835)
